# PRTN3 (proteinase 3)

Organism: Homo sapiens
Source: TransmiR v3, ChIP-seq

Level 1: binding at a predicted promoter (4):
hsa-mir-10396a, hsa-mir-12136, hsa-mir-3648-2, hsa-mir-4485
